photoreceptor disc membrane
Canis lupus familiaris, Gene Ontology annotations

Stack of disc membranes located inside a photoreceptor outer segment, and containing densely packed molecules of photoreceptor proteins that traverse the lipid bilayer. Disc membranes arise as evaginations of the ciliary membrane during the development of the outer segment and may or may not remain contiguous with the ciliary membrane.

Identifier: GO:0097381
Parent terms: is a organelle membrane; part of photoreceptor outer segment
Child terms with annotated genes: cone photoreceptor disc membrane (2); rod photoreceptor disc membrane (3)
Aspect: cellular component
Evidence codes: IEA electronic annotation; ISS sequence or structural similarity

Genes annotated directly (2):
- RHO (rhodopsin): located in, IEA; ISS
- SPTBN5 (spectrin beta, non-erythrocytic 5): located in, IEA

Further genes annotated to more specific terms (4):
GNAT2, PDE6C, PDE6A, PDE6B
